# amine metabolic process

Organism: Aspergillus nidulans FGSC A4
Source: Gene Ontology annotations
Aspect: biological process
Evidence codes: IBA biological aspect of ancestor; IEA electronic annotation

The chemical reactions and pathways involving any organic compound that is weakly basic in character and contains an amino or a substituted amino group. Amines are called primary, secondary, or tertiary according to whether one, two, or three carbon atoms are attached to the nitrogen atom.

Genes annotated directly (2):
- ANIA_06654 (glutamine synthetase family protein): involved in, IEA
- ANIA_07488 (agmatinase): involved in, IBA

Genes annotated directly: involved in, IBA; IEA (5):
ANIA_01586, ANIA_02532, ANIA_05690, ANIA_07641, ANIA_08454

Further genes annotated to more specific terms (19):
- ANIA_00687 (spermidine synthase)
- ANIA_01689 (aldehyde dehydrogenase family protein)
- ANIA_03634 (anthranilate phosphoribosyltransferase)
- ANIA_03846 (ornithine decarboxylase)
- ANIA_04126 (uncharacterized protein)
- ANIA_05444 (tryptophan synthase)
- ANIA_06548 (LOG family protein)
- ANIA_06658 (putative flavin containing polyamine oxidase)
- ANIA_06869 (agmatinase)
- ANIA_07669 (agmatinase)
- ANIA_07925 (LOG family protein)
- ANIA_08075 (deoxyhypusine synthase)
- ANIA_08231 (adenosylmethionine decarboxylase SPE2)
- ANIA_08899 (putative 1-aminocyclopropane-1-carboxylate deaminase)
- ANIA_09034 (aldehyde dehydrogenase ALDH)
- pabaA
- trpB (tryptophan synthase TRP5)
- trpC (bifunctional anthranilate synthase/indole-3-glycerol-phosphate synthase)
- trpE (anthranilate synthase TRP2)

Identifier: GO:0009308
Synonyms: amine metabolism; cellular amine metabolic process
Parent terms: is a metabolic process
Child terms with annotated genes: biogenic amine metabolic process (16); amine biosynthetic process (11); amine catabolic process (5); cytokinin metabolic process (2)
